PD183097
Homo sapiens, Probes & Drugs

Targets (13):
- CA12 (carbonic anhydrase 12): biochemical pActivity 8.47
- CA9 (carbonic anhydrase 9): biochemical pActivity 7.16
- GRIA1 (glutamate ionotropic receptor AMPA type subunit 1): biochemical pActivity 4.94
- GRIA2 (glutamate ionotropic receptor AMPA type subunit 2): biochemical pActivity 4.94
- GRIA3 (glutamate ionotropic receptor AMPA type subunit 3): biochemical pActivity 4.94
- GRIA4 (glutamate ionotropic receptor AMPA type subunit 4): biochemical pActivity 4.94
- GRIN1 (glutamate ionotropic receptor NMDA type subunit 1): biochemical pActivity 6.62
- GRIN2A (glutamate ionotropic receptor NMDA type subunit 2A): biochemical pActivity 6.62
- GRIN2B (glutamate ionotropic receptor NMDA type subunit 2B): biochemical pActivity 6.62
- GRIN2C (glutamate ionotropic receptor NMDA type subunit 2C): biochemical pActivity 6.62
- GRIN2D (glutamate ionotropic receptor NMDA type subunit 2D): biochemical pActivity 6.62
- GRIN3A (glutamate ionotropic receptor NMDA type subunit 3A): biochemical pActivity 6.62
- GRIN3B (glutamate ionotropic receptor NMDA type subunit 3B): biochemical pActivity 6.62
